Anemia, Sickle Cell
Homo sapiens, Harmonizome dataset CTD Gene-Disease Associations

Link: http://ctdbase.org/detail.go?type=disease&acc=MESH:D000755
Set type: disease
Association: gene-disease associations by manual literature curation
Measurement: association by literature curation

Genes (8):
- TNF (tumor necrosis factor)
- HP (haptoglobin)
- VCAM1 (vascular cell adhesion molecule 1)
- DHODH (dihydroorotate dehydrogenase (quinone))
- HBB (hemoglobin subunit beta)
- CAD (carbamoyl-phosphate synthetase 2, aspartate transcarbamylase, and dihydroorotase)
- UMPS (uridine monophosphate synthetase)
- NPPB (natriuretic peptide B)
